# organic acid:sodium symporter activity

Organism: Homo sapiens
Source: Harmonizome dataset GO Molecular Function Annotations 2025
Set type: molecular function
Association: gene-molecular function associations from curated gene annotations
Measurement: association by literature curation

Catalysis of the transfer of a solute or solutes from one side of a membrane to the other according to the reaction: organic acid(out) + Na+(out) = organic acid(in) + Na+(in). (Gene Ontology, GO_0005343)

Genes (22):
- SLC1A1 (solute carrier family 1 member 1)
- SLC6A8 (solute carrier family 6 member 8)
- SLC23A1 (solute carrier family 23 member 1)
- SLC1A6 (solute carrier family 1 member 6)
- SLC38A4 (solute carrier family 38 member 4)
- SLC38A1 (solute carrier family 38 member 1)
- SLC6A20 (solute carrier family 6 member 20)
- SLC6A15 (solute carrier family 6 member 15)
- SLC6A14 (solute carrier family 6 member 14)
- SLC38A2 (solute carrier family 38 member 2)
- SLC6A5 (solute carrier family 6 member 5)
- SLC6A6 (solute carrier family 6 member 6)
- SLC6A7 (solute carrier family 6 member 7)
- SLC1A7 (solute carrier family 1 member 7)
- SLC1A3 (solute carrier family 1 member 3)
- SLC6A9 (solute carrier family 6 member 9)
- SLC13A2 (solute carrier family 13 member 2)
- SLC13A3 (solute carrier family 13 member 3)
- SLC5A8 (solute carrier family 5 member 8)
- SLC1A2 (solute carrier family 1 member 2)
- SLC13A5 (solute carrier family 13 member 5)
- SLC5A12 (solute carrier family 5 member 12)

Link: http://amigo.geneontology.org/amigo/term/GO:0005343
